regulation of production of molecular mediator of immune response
Macaca mulatta, Gene Ontology annotations

Any process that modulates the frequency, rate, or extent of the production of molecular mediator of immune response.

Identifier: GO:0002700
Parent terms: is a regulation of immune effector process; is a regulation of gene expression
Regulates: regulates production of molecular mediator of immune response
Child terms with annotated genes: regulation of immunoglobulin production (38); negative regulation of production of molecular mediator of immune response (23); positive regulation of production of molecular mediator of immune response (85); regulation of cytokine production involved in immune response (68); regulation of antimicrobial peptide production (5); regulation of granzyme B production (2)
Aspect: biological process
Evidence codes: IEA electronic annotation

Genes annotated directly (2):
- TNF (tumor necrosis factor): involved in, IEA
- TRAF2 (TNF receptor associated factor 2): involved in, IEA

Further genes annotated to more specific terms (109):
- APOA1 (apolipoprotein A1)
- APOA2 (apolipoprotein A2)
- ARG1 (arginase 1)
- B2M (beta-2-microglobulin)
- BST2 (bone marrow stromal cell antigen 2)
- CCR2 (C-C motif chemokine receptor 2)
- CD160 (CD160 molecule)
- CD22 (CD22 molecule)
- CD226 (CD226 molecule)
- CD244 (CD244 molecule)
- CD7 (CD7 molecule)
- CD74 (CD74 molecule)
- CD81 (CD81 molecule)
- CLEC7A (C-type lectin domain containing 7A)
- CLNK (cytokine dependent hematopoietic cell linker)
- DDX1 (DEAD-box helicase 1)
- DDX21 (DExD-box helicase 21)
- DENND1B (DENN domain containing 1B)
- DHX36 (DEAH-box helicase 36)
- DNAJB9 (DnaJ heat shock protein family (Hsp40) member B9)
- EPHB2 (EPH receptor B2)
- F2RL1 (F2R like trypsin receptor 1)
- FCRL3 (Fc receptor like 3)
- FFAR2 (free fatty acid receptor 2)
- FOXP3 (forkhead box P3)
- FZD5 (frizzled class receptor 5)
- GALNT2 (polypeptide N-acetylgalactosaminyltransferase 2)
- HFE (homeostatic iron regulator)
- HK1 (hexokinase 1)
- HMCES (5-hydroxymethylcytosine binding, ES cell specific)
- IFNB1 (interferon beta 1)
- IL10 (interleukin 10)
- IL13 (interleukin 13)
- IL17A (interleukin 17A)
- IL17F (interleukin 17F)
- IL18 (interleukin 18)
- IL18R1 (interleukin 18 receptor 1)
- IL1B (interleukin 1 beta)
- IL1R1 (interleukin 1 receptor type 1)
- IL21 (interleukin 21)
- IL33 (interleukin 33)
- IL4 (interleukin 4)
- IL40 (interleukin 40)
- IL5 (interleukin 5)
- IL6 (interleukin 6)
- INAVA (innate immunity activator)
- IRAK3 (interleukin 1 receptor associated kinase 3)
- IRF5 (interferon regulatory factor 5)
- KIT (KIT proto-oncogene, receptor tyrosine kinase)
- KLK3 (kallikrein related peptidase 3)
- KMT5C (lysine methyltransferase 5C)
- LACC1 (laccase domain containing 1)
- LAPTM5 (lysosomal protein transmembrane 5)
- LILRB1 (leukocyte immunoglobulin like receptor B1)
- LOC114678803
- LOC708732 (free fatty acid receptor 3)
- MAD2L2 (mitotic arrest deficient 2 like 2)
- MALT1 (MALT1 paracaspase)
- MAMU-E (major histocompatibility complex, class I, E)
- MAMU-F (major histocompatibility complex, class I, F)
- MAP3K7 (mitogen-activated protein kinase kinase kinase 7)
- MLH1 (mutL homolog 1)
- MSH2 (mutS homolog 2)
- MZB1 (marginal zone B and B1 cell specific protein)
- NLRP3 (NLR family pyrin domain containing 3)
- NOD2 (nucleotide binding oligomerization domain containing 2)
- NR4A3 (nuclear receptor subfamily 4 group A member 3)
- PARP3 (poly(ADP-ribose) polymerase family member 3)
- PAXIP1 (PAX interacting protein 1)
- PGC (progastricsin)
- PHB1 (prohibitin 1)
- PKP3 (plakophilin 3)
- PLCG2 (phospholipase C gamma 2)
- PMS2 (PMS1 homolog 2, mismatch repair system component)
- PRKCZ (protein kinase C zeta)
- PTPN22 (protein tyrosine phosphatase non-receptor type 22)
- PTPRC (protein tyrosine phosphatase receptor type C)
- RBP4 (retinol binding protein 4)
- RIF1 (replication timing regulatory factor 1)
- RSAD2 (radical S-adenosyl methionine domain containing 2)
- SASH3 (SAM and SH3 domain containing 3)
- SCIMP (SLP adaptor and CSK interacting membrane protein)
- SEMA7A (semaphorin 7A)
- SHLD1 (shieldin complex subunit 1)
- SIRT1 (sirtuin 1)
- SLC15A4 (solute carrier family 15 member 4)
- SMAD7 (SMAD family member 7)
- SPHK2 (sphingosine kinase 2)
- SPINK5 (serine peptidase inhibitor Kazal type 5)
- SUPT6H (SPT6 homolog, histone chaperone and transcription elongation factor)
- TBX21 (T-box transcription factor 21)
- TFRC (transferrin receptor)
- TGFB1 (transforming growth factor beta 1)
- TGFB2 (transforming growth factor beta 2)
- TGFB3 (transforming growth factor beta 3)
- TICAM1 (TIR domain containing adaptor molecule 1)
- TLR9 (toll like receptor 9)
- TMBIM6 (transmembrane BAX inhibitor motif containing 6)
- TNFRSF14 (TNF receptor superfamily member 14)
- TNFRSF1B (TNF receptor superfamily member 1B)
- TNFSF12 (TNF superfamily member 12)
- TNFSF13 (TNF superfamily member 13)
- TP53BP1 (tumor protein p53 binding protein 1)
- TRAF6 (TNF receptor associated factor 6)
- TRIL (TLR4 interactor with leucine rich repeats)
- TRIM6 (tripartite motif containing 6)
- TRPM4 (transient receptor potential cation channel subfamily M member 4)
- WNT5A (Wnt family member 5A)
- XBP1 (X-box binding protein 1)
